Cell type: Neutrophil, Bone
Species: Homo sapiens
Database: CellMarker 2.0
Cell Ontology: CL:0000775
Papers: A Neutrophil Activation Biomarker Panel in Prognosis and Monitoring of Patients With Rheumatoid Arthritis. Arthritis & rheumatology (Hoboken, N.J.) 2019 (PMID 31353807)
Tissue: Bone
Condition: normal

Marker genes (6):
- ACPA-S100: experiment (PMID 31353807)
- BioNeu: experiment (PMID 31353807)
- CEACAM8 (CEA cell adhesion molecule 8): reported as CD66b; experiment (PMID 31353807)
- PRTN3 (proteinase 3): reported as ACPA; experiment (PMID 31353807)
- S100A8/A9: experiment (PMID 31353807)
- SPINK5 (serine peptidase inhibitor Kazal type 5): experiment (PMID 31353807)
